Organism: Homo sapiens
Source: Enrichr library Rummagene transcription factors
Set type: gene sets mined from supplementary tables of open-access papers
Resource: https://rummagene.com/

Genes (44):
ASCL1, BORCS8-MEF2B, E2F4, E2F6, EGR4, EHF, ELF4, ELF5, FIGLA, HOXB13, ID4, KLF9, MEF2A, MEF2B, MEF2C, MEF2D, NFATC1, NFATC2, NHLH1, NRF1, PROP1, RBPJ, REST, RFX4, SOX15,
SP3, SP8, SPDEF, STAT3, TBR1, TBX15, TBX2, TBX20, TBX21, TBX4, TBX5, TCF3, TCF4, TEAD1, TEAD2, TFDP1, TFDP3, ZBTB7A, ZNF354C

Gene list: PMC7818749-12931 2021 1617 MOESM3 ESM.xlsx-TBX4 Enriched Known Motifs-Motif Alt ID TBX4
Study: PMC7818749
